# Pseudohypoaldosteronism, Type II

Organism: Homo sapiens
Source: Enrichr library DisGeNET
Set type: genes associated with a disease
Resource: https://www.disgenet.org

Genes (20):
- CUL3 (cullin 3)
- GNAS (GNAS complex locus)
- GNAS-AS1 (GNAS antisense RNA 1)
- KLHL3 (kelch like family member 3)
- MARK2 (microtubule affinity regulating kinase 2)
- NR3C2 (nuclear receptor subfamily 3 group C member 2)
- OSR1 (odd-skipped related transcription factor 1)
- PHA2A (Pseudohypoaldosteronism type II (gene A))
- PIEZO2 (piezo type mechanosensitive ion channel component 2)
- RAPGEF5 (Rap guanine nucleotide exchange factor 5)
- REN (renin)
- SCNN1A (sodium channel epithelial 1 subunit alpha)
- SCNN1B (sodium channel epithelial 1 subunit beta)
- SCNN1G (sodium channel epithelial 1 subunit gamma)
- SLC12A2 (solute carrier family 12 member 2)
- SLC12A3 (solute carrier family 12 member 3)
- STK24 (serine/threonine kinase 24)
- STX16 (syntaxin 16)
- WNK1 (WNK lysine deficient protein kinase 1)
- WNK4 (WNK lysine deficient protein kinase 4)
